Organism: Mus musculus
Source: RegNetwork

Targets (2):
Nfe2, L3mbtl2

Regulator: Kdm5c (lysine demethylase 5C)
